Organism: Rattus norvegicus
Source: Gene Ontology annotations
Aspect: cellular component
Evidence codes: IBA biological aspect of ancestor; IEA electronic annotation; ISO sequence orthology

Genes annotated directly (4):
- Nelfa (negative elongation factor complex member A): part of, IBA; IEA; ISO
- Nelfb (negative elongation factor complex member B): part of, IBA; IEA; ISO
- Nelfcd (negative elongation factor complex member C/D): part of, IBA; IEA; ISO
- Nelfe (negative elongation factor complex member E): part of, IEA; IBA; ISO

GO term: NELF complex
A complex of five proteins, designated NELF-A, -B, -C, -D, and -E in human, that can physically associate with RNP polymerase II to induce transcriptional pausing.
Identifier: GO:0032021
Synonyms: negative elongation factor complex
Parent terms: is a transcription elongation factor complex
